Set: C1orf87
Species: Homo sapiens
Database: Enrichr library BioPlex 2017
Set type: proteins that physically interact with the named protein or belong to its complex
Resource: http://bioplex.hms.harvard.edu/

Genes (15):
AKAP9 CDK5RAP2 FKBP15 HEPACAM HERC1 LOC100134230 MINPP1 PCNT PPM1B PPP2R2D SARM1 SNX1 SNX2 SNX5 UBR4
